Organism: Homo sapiens
Source: Enrichr library Orphanet Augmented 2021
Set type: genes associated with a disease
Resource: http://www.orphadata.org/

Genes (101):
AARS1, ABCE1, ABCF2, ALDH18A1, ANAPC1, BMS1, CAND1, CANX, CAPRIN1, CCT2, CCT3, CCT4, CCT5, CCT6A, CCT8, CDC23, CDC25A, CIP2A, CKAP5, CSE1L, DARS2, DDB1, DDX1, DHX15, DHX9,
DLAT, DSCC1, EIF2S1, EPRS1, FARSB, G3BP1, GARS1, GART, GEMIN5, GTF3C4, GTPBP4, HEATR1, HSP90AB1, HSPA9, HSPD1, IARS1, IARS2, ILF2, IPO5, IPO7, LARS1, LRPPRC, MCM4, MRPL3, MRPS27,
MTHFD1L, NAA15, NARS1, NCAPG2, NCBP1, NDC1, NOC3L, NOLC1, NPM1, NUDCD1, NUP155, NUP188, NUP205, OLA1, PAICS, PDCD11, POLR1B, PPAT, PPIL1, PRKDC, PRMT5, PSMD1, PSMD14, PUS7, RAD54B,
RAN, RARS1, RRM1, SERBP1, SET, SF3B3, SMC2, SSRP1, STT3A, SUPT16H, TARS1, TICRR, TOMM70, TSR1, UBA2, UCK2, URB2, UTP20, WDHD1, WDR3, WDR36, WDR43, XPO1, XPO5, XPOT,
YARS1

Gene set: Growth delay-intellectual disability-hepatopathy syndrome ORPHA:541423
